Multiple Sulfatase Deficiency Disease
Homo sapiens, DisGeNET, all sources

UMLS: C0268263
Class: Disease or Syndrome

Score 0.3 or more (1):
- SUMF1 (sulfatase modifying factor 1)

Score below 0.1, mostly text-mined (10):
ARSA, STS, ARSH, OPN1SW, CAT, MTR, P4HB, SGSH, PYCARD, MIR95
